# glucagon receptor binding (GO:0031769)

Organism: Homo sapiens
Source: miEAA, GO Annotations indirect mature

microRNAs (4):
- hsa-miR-3611
- hsa-miR-9-5p
- hsa-miR-335-5p
- hsa-miR-4699-5p
